# Odorant GPCRs(Mus musculus)

Organism: Mus musculus (genes given as human orthologs)
Source: Harmonizome dataset WikiPathways Pathways 2014
Set type: pathway

Genes (122):
OR8A1 OR8B8 GPR88 GPR137B ADGRG3 LGR4 OPN1LW GPR158 OR7A17 GPR4 ADGRD1 GPR75 OR5AP2 GPR85 TAAR6 TAS2R39 GPR149 GPR21 GPR160 OR5H15 MRGPRG GPR173 GPR34 GPR63 ADGRF4
GPR142 GPR35 ADGRG7 GPR146 GPR12 ACKR5 ADGRG5 GPR37 GPR33 OR5H6 LGR6 TAAR5 GPR107 GPR27 GPR55 OR5AR1 TAS1R3 OR5P3 OR5P2 CMKLR1 GPR3 GPR157 CMKLR2 PTGDR2 OPRL1
GPR135 ADGRF3 MRGPRX2 TAS1R2 GPR25 GPR176 MRGPRE TAAR2 GPR19 GPR108 GPR179 OPN1SW GPR82 GPR150 TAS2R38 SLC52A2 GPR180 TAAR9 GPR83 GPR137C TAS2R10 ADGRF2P ADGRA2 OR5T2 GPR141
GPR37L1 OR4C3 MRGPRX4 GPR61 TAS2R31 GPR152 OR2C1 GPR31 WLS MRGPRX1 TAS1R1 GPR183 TAS2R46 GPR155 MRGPRF RHO MRGPRX3 OR1J1 TPRA1 TAS2R60 ADGRF1 GPR161 BRS3 GPR137 HCAR1
GPR22 GPR153 OR8U1 ADGRF5 GPR101 GPR26 LGR5 GPR171 GPR156 GPR84 GPR87 ADGRA3 GPR139 OR5J2 OR10H3 OR5B21 GPR20 ADGRG6 ADGRG4 OR2B6 OR1M1 GPR162

Link: http://www.wikipathways.org/instance/WP1397_r82866
